Organism: Homo sapiens
Source: DSigDB
Evidence: PubChem bioassay activity

Targets (7):
- ALDH1A1 (aldehyde dehydrogenase 1 family member A1): Potency 25.1189 uM
- CBX1 (chromobox 1): Potency 0.006 uM
- GLS (glutaminase): Potency 2.8184 uM
- PLA2G7 (phospholipase A2 group VII)
- TNNC1 (troponin C1, slow skeletal and cardiac type)
- TNNI3 (troponin I3, cardiac type)
- TNNT2 (troponin T2, cardiac type)

Compound: Homovanillic acid
